Gene set: FAM126B
Species: Homo sapiens
Database: Harmonizome dataset Pathway Commons Protein-Protein Interactions
Description: family with sequence similarity 126, member B.  (NCBI Entrez Gene Database, 285172)
Link: http://www.ncbi.nlm.nih.gov/gene/285172
Set type: interacting protein
Association: protein-protein associations from low-throughput or high-throughput protein-protein interaction data
Measurement: association by data aggregation

Genes (92):
- KDM4D (lysine demethylase 4D)
- NOL7 (nucleolar protein 7)
- DEXI (Dexi homolog)
- SLAIN2 (SLAIN family member 2)
- HMGB2 (high mobility group box 2)
- UBD (ubiquitin like modifier D)
- ZNF239 (zinc finger protein 239)
- RABEPK (Rab9 effector protein with kelch motifs)
- GCC1 (GRIP and coiled-coil domain containing 1)
- OTUD6B (OTU deubiquitinase 6B)
- CALU (calumenin)
- ANAPC15 (anaphase promoting complex subunit 15)
- SRSF9 (serine and arginine rich splicing factor 9)
- RPL30 (ribosomal protein L30)
- NR4A1 (nuclear receptor subfamily 4 group A member 1)
- EBAG9 (estrogen receptor binding site associated antigen 9)
- DYNC1I1 (dynein cytoplasmic 1 intermediate chain 1)
- C1orf35 (chromosome 1 open reading frame 35)
- FGF12 (fibroblast growth factor 12)
- ELOF1 (elongation factor 1)
- CCNG1 (cyclin G1)
- TRIM44 (TRIM family member 44)
- CTTN (cortactin)
- NOP16 (NOP16 nucleolar protein)
- DENND6B (DENN domain containing 6B)
- CSNK2A2 (casein kinase 2 alpha 2)
- IPPK (inositol-pentakisphosphate 2-kinase)
- RPS28 (ribosomal protein S28)
- RPL23A (ribosomal protein L23a)
- PCLO (piccolo presynaptic cytomatrix protein)
- PRR15 (proline rich 15)
- HMGN3 (high mobility group nucleosomal binding domain 3)
- SPANXN4 (SPANX family member N4)
- EHHADH (enoyl-CoA hydratase and 3-hydroxyacyl CoA dehydrogenase)
- CYREN (cell cycle regulator of NHEJ)
- SRP19 (signal recognition particle 19)
- VRK1 (VRK serine/threonine kinase 1)
- SERTAD1 (SERTA domain containing 1)
- TMEM252 (transmembrane protein 252)
- AURKA (aurora kinase A)
- CCDC28A (coiled-coil domain containing 28A)
- TERF1 (telomeric repeat binding factor 1)
- ASXL1 (ASXL transcriptional regulator 1)
- PIN4 (peptidylprolyl cis/trans isomerase, NIMA-interacting 4)
- UBE2S (ubiquitin conjugating enzyme E2 S)
- NOPCHAP1 (NOP protein chaperone 1)
- DUX3 (double homeobox 3)
- RPL29 (ribosomal protein L29)
- PPARG (peroxisome proliferator activated receptor gamma)
- SPC24 (SPC24 component of NDC80 kinetochore complex)
- INTS3 (integrator complex subunit 3)
- RPL39L (ribosomal protein L39 like)
- CNOT8 (CCR4-NOT transcription complex subunit 8)
- CCNB3 (cyclin B3)
- GARIN6 (golgi associated RAB2 interactor family member 6)
- DNAJC8 (DnaJ heat shock protein family (Hsp40) member C8)
- SPRR4 (small proline rich protein 4)
- GLIPR2 (GLI pathogenesis related 2)
- SRSF5 (serine and arginine rich splicing factor 5)
- IFRD2 (interferon related developmental regulator 2)
- EIF1AY (eukaryotic translation initiation factor 1A Y-linked)
- TBC1D22B (TBC1 domain family member 22B)
- TMA7 (translation machinery associated 7 homolog)
- C8orf33 (chromosome 8 open reading frame 33)
- KANSL2 (KAT8 regulatory NSL complex subunit 2)
- SUPT16H (SPT16 homolog, facilitates chromatin remodeling subunit)
- TTLL7 (tubulin tyrosine ligase like 7)
- PPP2R3B (protein phosphatase 2 regulatory subunit B''beta)
- SART3 (spliceosome associated factor 3, U4/U6 recycling protein)
- VCY (variable charge Y-linked)
- PDAP1 (PDGFA associated protein 1)
- HRAS (HRas proto-oncogene, GTPase)
- MSL3 (MSL complex subunit 3)
- MAPKAPK3 (MAPK activated protein kinase 3)
- FOS (Fos proto-oncogene, AP-1 transcription factor subunit)
- NOC2L (NOC2 like nucleolar associated transcriptional repressor)
- MAPKAPK5 (MAPK activated protein kinase 5)
- RAD51AP1 (RAD51 associated protein 1)
- PSMD4 (proteasome 26S subunit ubiquitin receptor, non-ATPase 4)
- MAP2 (microtubule associated protein 2)
- APP (amyloid beta precursor protein)
- AMMECR1L (AMMECR1 like)
- RPL22 (ribosomal protein L22)
- SPACA9 (sperm acrosome associated 9)
- CLIP4 (CAP-Gly domain containing linker protein family member 4)
- KLF3 (KLF transcription factor 3)
- NCBP3 (nuclear cap binding subunit 3)
- WDR5 (WD repeat domain 5)
- DDX55 (DEAD-box helicase 55)
- DRAP1 (DR1 associated protein 1)
- POLB (DNA polymerase beta)
- EPB41L4A (erythrocyte membrane protein band 4.1 like 4A)
